Compound: SULFAPYRIDINE
Species: Homo sapiens
Database: Probes & Drugs

Targets (10):
- AMPC: biochemical pActivity 4.45
- FOLP: inhibitor; drug target
- CA3 (carbonic anhydrase 3): biochemical pActivity 4.03
- CA6 (carbonic anhydrase 6): biochemical pActivity 4.87
- FFP: biochemical pActivity 6.2
- CA2 (carbonic anhydrase 2): biochemical pActivity 6.51
- PTPN11 (protein tyrosine phosphatase non-receptor type 11): biochemical pActivity 6.45
- SMN1 (survival of motor neuron 1, telomeric): biochemical pActivity 4.75
- CA1 (carbonic anhydrase 1): biochemical pActivity 4.56
- SULI: inhibitor
